# EXEMESTANE

Organism: Homo sapiens
Source: Harmonizome dataset DGIdb Drug Targets 2026
Set type: drug
Association: protein-drug associations by data aggregation and curation
Measurement: association by data aggregation

A 17-oxo steroid that is androsta-1,4-diene-3,17-dione in which the hydrogens at position 6 are replaced by a double bond to a methylene group. A selective inhibitor of the aromatase (oestrogen synthase) system, it is used in the treatment of advanced breast cancer. (Chemical Entities of Biological Interest Ontology, CHEBI_4953)

Genes (15):
- CCDC148 (coiled-coil domain containing 148)
- TCL1A (TCL1 family AKT coactivator A)
- CYP19A1 (cytochrome P450 family 19 subfamily A member 1)
- AKR1C3 (aldo-keto reductase family 1 member C3)
- BGLAP (bone gamma-carboxyglutamate protein)
- CYP1B1 (cytochrome P450 family 1 subfamily B member 1)
- MAP4K4 (mitogen-activated protein kinase kinase kinase kinase 4)
- ESR2 (estrogen receptor 2)
- IGF1R (insulin like growth factor 1 receptor)
- PGR (progesterone receptor)
- ESR1 (estrogen receptor 1)
- TUBB1 (tubulin beta 1 class VI)
- ERBB2 (erb-b2 receptor tyrosine kinase 2)
- NFE2L2 (NFE2 like bZIP transcription factor 2)
- AR (androgen receptor)

Link: https://dgidb.org/results?searchType=drug&searchTerms=EXEMESTANE
